Organism: Homo sapiens
Source: Rat Genome Database disease ontology annotations
Evidence codes: IAGP association of genotype and phenotype

Genes annotated directly (1):
- DST (dystonin): IAGP from ClinVar; IAGP from OMIM; IAGP from ClinVar PMID:22522446

Disease: lethal congenital contracture syndrome 12
A lethal congenital contracture syndrome characterized by onset in utero that results in death in utero or during the perinatal period unless there is significant medical intervention, including mechanical ventilation and parenteral/ tube-feeding; however these patients also die in infancy or in the first years of life that has material basis in homozygous mutation in the dystonin gene on chromosome 6p12.
Identifier: DOID:0061268
Parent terms: is a lethal congenital contracture syndrome
